Organism: Homo sapiens
Source: CellMarker 2.0
Tissue: Breast
Condition: Triple-negative breast cancer

Marker genes (1):
- CD44 (CD44 molecule (IN blood group)): experiment (PMID 34381029)

Cell type: Tumor-initiating cell, Breast, Triple-negative breast cancer
Papers: ICAM1 initiates CTC cluster formation and trans-endothelial migration in lung metastasis of breast cancer. Nature communications 2021 (PMID 34381029)
